Organism: Danio rerio
Source: Gene Ontology annotations
Aspect: molecular function
Evidence codes: IBA biological aspect of ancestor; IEA electronic annotation

Genes annotated directly (4):
- pcolce2a (procollagen C-endopeptidase enhancer 2a): enables, IBA
- psme4b: enables, IEA
- psme4a: enables, IEA
- fbln1 (fibulin 1): enables, IEA

Further genes annotated to more specific terms (8):
wdr48b zmp:0000000529 si:dkey-10c21.1 adrm1 wdr20b wdr20a bada pycard

GO term: peptidase activator activity
Binds to and increases the activity of a peptidase.
Identifier: GO:0016504
Parent terms: is a enzyme activator activity; is a peptidase regulator activity
Child terms with annotated genes: deubiquitinase activator activity (4); endopeptidase activator activity (4)
